maturation of SSU-rRNA
Xenopus tropicalis, Gene Ontology annotations

Any process involved in the maturation of a precursor Small SubUnit (SSU) ribosomal RNA (rRNA) molecule into a mature SSU-rRNA molecule.

Identifier: GO:0030490
Synonyms: SSU-rRNA maturation
Parent terms: is a rRNA processing; part of ribosomal small subunit biogenesis
Child terms with annotated genes: maturation of SSU-rRNA from tricistronic rRNA transcript (SSU-rRNA, 5.8S rRNA, LSU-rRNA) (27); rRNA acetylation involved in maturation of SSU-rRNA (1)
Aspect: biological process
Evidence codes: IBA biological aspect of ancestor; IEA electronic annotation

Genes annotated directly (2):
- ddx52 (DEAD-box helicase 52): acts upstream of or within, IEA | involved in, IBA
- nol11 (nucleolar protein 11): acts upstream of or within, IEA | involved in, IBA

Genes annotated directly: involved in, IBA (13):
riok3, rps19, nob1, wdr3, srfbp1, riok1, snu13, nop14, rps28, tsr3, trmt112, riok2, lsm6

Further genes annotated to more specific terms (28):
- LOC116408634 (proteasomal ATPase-associated factor 1-like)
- slx9 (SLX9 ribosome biogenesis factor)
- rps13 (ribosomal protein S13)
- rps16 (ribosomal protein S16)
- utp3 (UTP3, small subunit processome component)
- LOC101733645 (proteasomal ATPase-associated factor 1-like)
- dcaf13 (DDB1 and CUL4 associated factor 13)
- abt1 (activator of basal transcription 1)
- utp25 (UTP25, small subunit processor component)
- nop9 (NOP9 nucleolar protein)
- utp4 (UTP4 small subunit processome component)
- kri1 (KRI1 homolog)
- pwp2 (PWP2, small subunit processome component)
- tbl3 (transducin (beta)-like 3)
- wdr46 (WD repeat domain 46)
- bms1 (BMS1, ribosome biogenesis factor)
- nol10 (nucleolar protein 10)
- dhx37 (DEAH-box helicase 37)
- rcl1 (RNA terminal phosphate cyclase-like 1)
- LOC116406508 (proteasomal ATPase-associated factor 1-like)
- LOC100488585 (proteasomal ATPase-associated factor 1)
- utp6 (UTP6 small subunit processome component)
- nat10 (N-acetyltransferase 10 (GCN5-related))
- tsr2 (TSR2, 20S rRNA accumulation, homolog)
- rpp40 (ribonuclease P/MRP 40kDa subunit)
- wdr43 (WD repeat domain 43)
- rps21 (ribosomal protein S21)
- LOC116408633 (proteasomal ATPase-associated factor 1-like)
